Gene set: regulation of reactive oxygen species metabolic process (GO:2000377)
Species: Drosophila melanogaster
Database: FlyEnrichr library GO Biological Process GeneRIF Predicted zscore
Set type: genes predicted for the term from their co-expression with genes already linked to it

Genes (70):
sdk, gukh, tim, DnaJ-1, Mmp2, Vav, Sh, siz, flfl, Spt5, qvr, slo, na, syd, AMPKalpha, Hsp26, milt, pyd, unc80, Pi4KIIIalpha, RhoGAP100F, AP-2alpha, Dscam2, Piezo, Hsp70Bc,
Dab, CanA1, Srrm1, nompC, sli, rtp, su(Hw), Calx, bab2, tutl, Asx, LIMK1, ras, Hsp22, LpR2, rols, oxt, oc, crb, sky, dsx, mon2, Khc-73, NaCP60E, rn,
spir, GluClalpha, EndoA, Ir84a, sdt, Fife, Nmdar1, Ca-alpha1D, Letm1, DopEcR, DCTN1-p150, didum, bs, cac, lap, Mhcl, hppy, dnr1, unc79, pasha
